# fatty acid peroxidase activity

Organism: Mus musculus
Source: Gene Ontology annotations
Aspect: molecular function
Evidence codes: ISO sequence orthology

Catalysis of the reaction: 2 H2O2 + H+ + palmitate = CO2 + 3 H2O + pentadecanal.

Genes annotated directly (1):
- Cygb (cytoglobin): enables, ISO

Identifier: GO:0047888
Synonyms: fatty-acid peroxidase activity
Parent terms: is a peroxidase activity
